# 7-hydroxyflavone

Organism: Homo sapiens
Source: Harmonizome dataset CTD Gene-Chemical Interactions
Set type: chemical
Association: gene-chemical associations by manual literature curation
Measurement: association by literature curation

A hydroxyflavonoid that has formula C15H10O3. (Chemical Entities of Biological Interest Ontology, CHEBI_2268)

Genes (11):
CYP1B1 AKR1C3 CYP19A1 PKM SLC2A1 CYP1A2 UGT2B15 AKR1C1 CYP1A1 CYP3A4 CYP2C9

Link: http://ctdbase.org/detail.go?type=chem&acc=C429845
